GO term: response to oxidative stress
Species: Gallus gallus
Database: Gene Ontology annotations
Description: Any process that results in a change in state or activity of a cell or an organism (in terms of movement, secretion, enzyme production, gene expression, etc.) as a result of oxidative stress, a state often resulting from exposure to high levels of reactive oxygen species, e.g. superoxide anions, hydrogen peroxide (H2O2), and hydroxyl radicals.
Identifier: GO:0006979
Parent terms: is a response to stress
Child terms with annotated genes: response to reactive oxygen species (63); response to hydroperoxide (5); cellular response to oxidative stress (104); detection of oxidative stress (1); response to photooxidative stress (1)
Aspect: biological process
Evidence codes: IBA biological aspect of ancestor; IEA electronic annotation; IEP expression pattern; ISS sequence or structural similarity

Genes annotated directly (6):
- PSIP1 (PC4 and SFRS1 interacting protein 1): involved in, IEA; ISS
- PRDX3 (peroxiredoxin 3): involved in, IBA; IEA
- HMOX1 (heme oxygenase 1): involved in, IBA; IEA
- MT-CO2: involved in, IEP PMID:20075289
- PARK7 (Parkinsonism associated deglycase): involved in, IBA; IEA
- MT-CYB: involved in, IEP PMID:20075289

Genes annotated directly: involved in, IEA (51):
ABL1, ATE1, BLOC1S6, CAT, CHRNA4, DUOX1, EPX, ERCC3, ERCC6, FBN1, FOXO4, GCLC, GCLM, GPX1, GPX2, GPX3, GPX4, GPX7, GPX8, LPO, LRRK2, MSRB3, NAPRT, NFE2L2, NQO1,
NXNL1, OGG1, PCMTD2, PINK1, PRDX6, PSMA1, PSMA2, PSMA5, PSMA7, PSMB2, PSMB4, PSMB5, PTGS1, PTGS2, PXDN, SELENOK, SIRT1, SRXN1, THG1L, TPO, TRIM25, TRIM32, TXNRD1, TXNRD2, UBR4,
USP25

Genes annotated directly: involved in, IBA (5):
TLDC1, OXR1, TLDC2, PRDX1, NCOA7

Further genes annotated to more specific terms (93):
A0A8V0YNK0, A0A8V0YWF9, ABL2, ADAM9, ADPRHL2, ANKZF1, APOA4, APOPT1, AQP1, ARNT, ATF2, ATF4, ATM, ATP13A2, BRF2, CCS, CD36, CHCHD2, CUL3, CYGB, CYP1B1, DAPK1, DFNB59, ECT2, EIF2S1,
ERMP1, ETV5, FABP1, FANCC, FBXO31, FER, FOS, FOXO1, GBE, GPR37, GPR37L1, GSR, HIF1A, HTRA2, HYAL1, HYAL2, LOC101749201, LONP1, MAP3K5, MAPK13, MB, MGST1, NET1, NFE2L1, NOS3,
OSER1, PDCD10, PEX10, PEX12, PEX13, PEX14, PLA2R1, PLEKHA1, PLK3, PNPT1, PPEF2, PPIF, PRKAA2, PRKD1, PRR5L, PTPRK, PTPRN, PYCR1, PYROXD1, RAD52, RBX1, RELA, RLIG1, SESN2, SETX,
SIRT2, SLC4A11, SOD1, SOD2, SOD3, SRC, STK24, STK25, STK26, SYK, TET1, TNFAIP3, TRPA1, TRPM2, TXNRD3, VKORC1L1, VRK2, ZC3H12A
